Relations of Homo sapiens MTX1 in MSigDB transcription factor motif sets, through Pathway Commons

MTX1 has its expression controlled by CBFA2T2; CBFA2T3; EBF2; FOXO1; FOXO4; LEF1; MAZ; MYOD1; NF1; PAX4; RREB1; RUNX1; SF1; SP1; SRY; TCF3.